Transcription factor: RFX1 (regulatory factor X1)
Species: Homo sapiens
Database: ChEA3 tissue library, osteoblast
Content: genes co-expressed with the factor in samples of this tissue

Co-expressed genes (300):
SCAF1, SCAMP4, RAB11B, OTUD5, SOX12, CNOT3, MEN1, SYMPK, PRKCSH, MYPOP, BTBD2, GRINA, USF2, LDOC1, DLG4, UPF1, INTS11, FBRS, LMF2, TMEM161A, ATP6V0C, C11orf68, TRIP10, TSC22D4, AKT1S1,
MTA1, AMPD2, SLC75A1, TAF6, STARD3, ZC3H3, MED16, TUT1, MED25, RUSF1, DPP9, ALG3, SLC35H1, YIPF3, SIX5, CPTP, ENTREP3, CLPTM1, DNAAF5, TMEM259, MBOAT7, POLRMT, INO80E, MGAT1, FBRSL1,
ZDHHC8, CSNK1D, CTDNEP1, MAPK7, TMUB1, TMEM39B, KIAA2013, CXXC1, RP11-1035H13.3, TFE3, RANBP3, ZC3H18, CTD-2021A8.3, UBALD1, PRKAR1B, PIAS4, E2F4, ARAF, TMEM179B, CTF1, CD99, SLC22A17, PRR12, EFS, ZNF865,
SPATA2, EPN1, P2RY11, PRCC, WDR24, UBXN6, SDF4, TRAF7, DNM1, CHERP, LMAN2, ZBTB45, SLC39A1, AP2A1, CANT1, MED15, MAP1S, PNPLA6, FRS3, TBC1D17, MAEA, AGPAT1, SETD1A, UNK, ATP13A1,
IRF2BPL, ZBTB7A, TAB1, DGAT1, TJAP1, ZCCHC3, ATG4B, RCN1P2, KRI1, ZNF282, GPR137, CPSF1, EPOR, RELA, SIRT6, RTL8C, TRMT2A, CHID1, NCOR2, NUCB1, ARAP3, RTL8A, GRAMD1A, BICRA, FBXL12,
PBX2, RPL36A-HNRNPH2, CBARP, C16orf46, CACTIN, ZNF444, TMEM94, CHST7, MGRN1, RAVER1, CTU1, HSF1, FKBP8, IER5, REXO1, CSNK1G2, SCRIB, WFS1, SLC35B2, ZC3H4, ATXN2L, SAFB, ARHGEF1, CHST2, ZER1,
ZNF710, MAP7D1, SHISA5, AP2A2, DYRK1B, SIN3B, ANKRD53, ZFPM1, ITM2C, SLC25A28, TOB2, CALM3, BCAR1, OGFR, ZNF598, HNRNPUL2-BSCL2, MLLT1, RHOT2, PCOLCE, PNPLA2, GPN2, NIPAL4, NECTIN2, MARK2, FAM86FP,
NAXD, PHRF1, RNF44, EEF1A1P12, TTYH3, FTH1P3, TMEM198, CEBPB, FTH1P23, RANBP10, TMEM222, MAU2, KHSRP, WASH7P, LDB1, PGAP2, ZNF703, PRICKLE4, SYDE1, AC234582.2, PCGF2, TMEM143, CHKB-CPT1B, LRRC14, EHMT2,
CSNK1E, DNAJB2, CITED4, POLRMTP1, NIT1, ABCF3, U2AF2, UBE2I, GGA1, RBM10, MAP2K7, WASH3P, ADAT3, LPCAT1, CHST14, BCKDK, DPAGT1, CTD-2576F9.1, KLHL17, GAK, TRABD, HSPB1, ZSWIM4, PNMA8B, COLGALT1,
PPAN, PHC2, AGAP3, RNF26, FO538757.1, TYK2, PPP6R1, SCYL1, CRTC1, GMEB2, ZNF213, OXA1L, TP53I13, MFSD12, DCAKD, PI4KB, NAGS, CIZ1, EGLN1P1, SAFB2, SLC7A6OS, NELFA, OGFOD3, FZD2, COL7A1,
ZBTB17, TBC1D10B, RNASEK-C17orf49, RHOU, SNRNP70, CAPN15, CTB-50E14.5, RAB43, NPAS2, JMJD8, MARK4, IL4I1, CUL7, TPBG, SHC1, PRICKLE3, RFNG, PRR14, SLC17A9, PHF1, CTB-50L17.10, SPHK2, LRFN3, NYNRIN, MOV10,
PISD, SH2B1, ARID3A, FOXP4, ACTMAP, NYAP1, SCAMP2, ANAPC2, CRTC2, SLC25A42, PAK4, FAH, PLD3, SGSM3, RP11-329A14.1, AKAP17A, MLXIP, SHROOM1, GPSM1, LLGL1, TMEM79, ATXN7L2, KLF16, ZNF513, CLASRP
